# tRNA splicing, via endonucleolytic cleavage and ligation (GO:0006388)

Organism: Homo sapiens
Source: miEAA, GO Annotations indirect mature

microRNAs (142):
hsa-let-7a-5p hsa-let-7b-5p hsa-let-7c-5p hsa-let-7d-5p hsa-let-7e-5p hsa-let-7f-5p hsa-let-7g-5p hsa-let-7i-5p hsa-miR-103a-3p hsa-miR-107 hsa-miR-1178-5p hsa-miR-1184 hsa-miR-1205 hsa-miR-124-3p hsa-miR-1260a hsa-miR-1262 hsa-miR-1277-5p hsa-miR-128-3p hsa-miR-1295b-3p hsa-miR-142-3p hsa-miR-149-5p hsa-miR-152-5p hsa-miR-155-5p hsa-miR-17-3p hsa-miR-182-3p
hsa-miR-190a-3p hsa-miR-192-5p hsa-miR-202-3p hsa-miR-214-3p hsa-miR-216a-3p hsa-miR-25-3p hsa-miR-26b-5p hsa-miR-27a-3p hsa-miR-27b-3p hsa-miR-29a-5p hsa-miR-29b-1-5p hsa-miR-3157-5p hsa-miR-3158-5p hsa-miR-3186-5p hsa-miR-3190-5p hsa-miR-3202 hsa-miR-331-3p hsa-miR-340-3p hsa-miR-342-5p hsa-miR-3619-5p hsa-miR-3671 hsa-miR-3681-3p hsa-miR-3692-5p hsa-miR-371a-5p hsa-miR-371b-5p
hsa-miR-372-5p hsa-miR-373-5p hsa-miR-378a-3p hsa-miR-3926 hsa-miR-3928-5p hsa-miR-3929 hsa-miR-3942-5p hsa-miR-423-3p hsa-miR-423-5p hsa-miR-4252 hsa-miR-4264 hsa-miR-4290 hsa-miR-4453 hsa-miR-4458 hsa-miR-4478 hsa-miR-4500 hsa-miR-4512 hsa-miR-4538 hsa-miR-4659a-3p hsa-miR-4659a-5p hsa-miR-4659b-3p hsa-miR-4659b-5p hsa-miR-4666a-5p hsa-miR-4684-5p hsa-miR-4701-3p
hsa-miR-4703-5p hsa-miR-4728-3p hsa-miR-4731-5p hsa-miR-4744 hsa-miR-4747-5p hsa-miR-4762-5p hsa-miR-484 hsa-miR-485-5p hsa-miR-5011-5p hsa-miR-5089-5p hsa-miR-5196-5p hsa-miR-542-3p hsa-miR-544a hsa-miR-548s hsa-miR-5579-3p hsa-miR-5580-3p hsa-miR-5589-5p hsa-miR-597-3p hsa-miR-600 hsa-miR-607 hsa-miR-6071 hsa-miR-615-3p hsa-miR-616-5p hsa-miR-619-5p hsa-miR-622
hsa-miR-6506-5p hsa-miR-6510-5p hsa-miR-661 hsa-miR-665 hsa-miR-668-5p hsa-miR-6720-3p hsa-miR-6731-5p hsa-miR-6736-5p hsa-miR-6738-3p hsa-miR-6742-3p hsa-miR-6746-5p hsa-miR-676-5p hsa-miR-6760-5p hsa-miR-6764-3p hsa-miR-6771-3p hsa-miR-6771-5p hsa-miR-6776-5p hsa-miR-6791-3p hsa-miR-6794-3p hsa-miR-6796-3p hsa-miR-6806-3p hsa-miR-6807-5p hsa-miR-6824-3p hsa-miR-6827-3p hsa-miR-6828-3p
hsa-miR-6829-3p hsa-miR-6875-3p hsa-miR-6884-3p hsa-miR-6884-5p hsa-miR-6888-5p hsa-miR-6889-3p hsa-miR-7160-5p hsa-miR-7162-3p hsa-miR-7515 hsa-miR-761 hsa-miR-8073 hsa-miR-8075 hsa-miR-8085 hsa-miR-92a-3p hsa-miR-93-3p hsa-miR-9500 hsa-miR-98-5p
